LINC01433
Homo sapiens, Enrichr library lncHUB lncRNA Co-Expression

Set type: genes whose expression correlates most with the named gene across public RNA-seq samples
Resource: https://amp.pharm.mssm.edu/lnchub/

Genes (100):
TM4SF19-DYNLT2B RHOV ZNF511 RPS18 HMBS FKBP11 BOLA2-SMG1P6 CTSL RPS5 ITPKA KYNU EEF1B2 RPLP0 SMOX MLKL GLRX NT5C3A NPM3 TMEM239 SLC26A6 MAFK MOCOS NAA20 RSL24D1 TGIF2-RAB5IF
PSMG3 COA6 RAB5IF SLCO4A1 C5AR2 TIPIN KRTCAP3 PAM16 CLMB CARD17P SLA2 ACTL8 TEX19 MTHFD2 SQOR NXT1 CWF19L1 CCL20 SULT1A3 EMC8 MICALL2 EMC7 SDCBP2 ERCC8 BORCS5
HYPK HYAL3 C19orf33 PPIL3 MRGBP RPL36A C20orf141 MSLNL RCCD1 RPL27 RTEL1-TNFRSF6B NEIL3 CDK7 TXNDC9 SPHK1 CHAC2 ENTR1 BOLA2B SACK1A NOP10 CNIH1 FTL L3HYPDH LTK NIP7
NOS1 PPIAL4A UBLCP1 AVPI1 SH2D3A OLAH RPS21 EIF3J TM4SF19 KATNBL1 AVEN RPS27 FAM89A GLRX3 NDUFAF2 EMC4 SULT1A4 DTWD1 RBCK1 CAGE1 RPUSD1 PLIN3 SPATA32 PLET1 TNFRSF6B
